retinitis pigmentosa 33
Rattus norvegicus, Alliance of Genome Resources disease annotations

A retinitis pigmentosa that has material basis in mutation in the SNRNP200 gene on chromosome 2q11.

Identifier: DOID:0110366
Synonyms: RP33; SNRNP200-RELATED CONDITION; SNRNP200-RELATED DISORDERS; SNRNP200-RELATED DOMINANT RETINOPATHY
Parent terms: is a autosomal dominant disease; is a retinitis pigmentosa
Evidence codes: IEA electronic annotation

Associated genes (1):
- Snrnp200 (small nuclear ribonucleoprotein U5 subunit 200): implicated via orthology, IEA based on BRR2 (Sce), SNRNP200 (Hsa), snrp-200 (Cel)
